Set: anterograde trans-synaptic signaling (GO:0098916)
Species: Caenorhabditis elegans
Database: WormEnrichr library Coexpression Predicted GO Biological Process 2018
Set type: genes predicted for the term from their co-expression with genes already linked to it

Genes (200):
aat-5, abts-3, acr-12, acr-19, acr-2, acy-1, acy-2, aex-3, aex-6, amt-3, avr-14, bug-1, cab-1, cal-4, cat-1, ccb-1, cdka-1, cdkl-1, ceh-24, cha-1, che-12, cho-1, cka-2, ckk-1, ckr-2,
clip-1, cmk-1, cpna-4, cpna-5, cwp-5, daf-37, daf-5, dgk-1, dop-1, dop-2, dop-3, dop-5, dyc-1, dyn-1, eat-4, egl-2, egl-21, egl-23, egl-3, egl-36, egl-47, egl-8, F10E7.9, F21D12.3, F43C9.2,
F54C9.7, flp-1, flp-11, flp-12, flp-18, flp-7, flp-9, frm-3, gar-1, gar-2, gar-3, gbb-1, gbb-2, gcy-15, gcy-32, gcy-8, glc-3, glr-1, glr-3, glr-5, gnrr-4, gpa-14, gpa-2, gpa-3, gpa-7,
gpcp-1, hif-1, ida-1, inpp-1, irk-1, jnk-1, K09E9.4, kcc-2, kcnl-2, kin-1, kin-29, klu-1, klu-2, kvs-1, lad-2, lgc-30, lgc-38, lgc-39, lgc-4, lgc-41, lgc-46, lgc-56, lgc-57, lgc-58, lim-4,
lite-1, lron-14, M03C11.1, madd-4, marc-5, mec-1, mec-17, mec-18, mec-2, mec-3, mec-4, mec-7, mec-9, mgl-3, mod-1, mps-1, nca-2, ncx-4, nlp-1, nlp-14, nmr-1, npr-16, npr-18, npr-27, npr-28,
npr-3, olrn-1, pde-1, pde-3, pde-4, pdfr-1, plc-1, ptl-1, qui-1, rab-3, rab-37, rbf-1, rga-6, rgs-3, rimb-1, sad-1, sbt-1, scd-2, ser-2, ser-7, slo-1, slo-2, snet-1, sng-1, snn-1,
snt-1, snt-3, snt-4, snt-7, sol-1, sta-1, sulp-1, syd-1, tag-180, tax-6, tbc-16, tbc-18, tbc-8, tig-2, tmc-1, tom-1, tpa-1, trk-1, trp-1, trp-2, twk-17, twk-29, twk-43, twnk-1, tyra-2,
tyra-3, ubc-17, ubc-21, unc-10, unc-103, unc-104, unc-13, unc-14, unc-17, unc-18, unc-2, unc-25, unc-36, unc-4, unc-41, unc-43, unc-47, unc-49, unc-58, unc-7, unc-77, unc-79, unc-8, unc-80, unc-9
